Organism: Homo sapiens
Source: Harmonizome dataset GAD Gene-Disease Associations
Set type: disease
Association: gene-disease associations curated from genetic association studies
Measurement: genetic association by data aggregation from genome-wide association and other genetic association studies

Genes (16):
ARHGAP22, C1QTNF7, CC2D2A, ERCC4, LOC343052, MFHAS1, NBAS, NOAZFP, PDE10A, PPM1K, RBFOX1, RIT1, SELPLG, SLC6A1, TOX2, ZBTB16

Set: conduct disorder
A specific developmental disorder marked by a pattern of repetitive behavior wherein the rights of others or social norms are violated. (Human Disease Ontology, DOID_12995)
